Organism: Mus musculus
Source: MSigDB 2026.2.Mm, Mammalian Phenotype Ontology

Members (14):
- Elk3 (ETS transcription factor ELK3)
- E2f3 (E2F transcription factor 3)
- Dnm1l (dynamin 1-like)
- Nf1 (neurofibromin 1)
- Efnb2 (ephrin B2)
- Itga9 (integrin alpha 9)
- Sting1 (stimulator of interferon response cGAMP interactor 1)
- Cd47 (CD47 antigen (Rh-related antigen, integrin-associated signal transducer))
- Ivns1abp (influenza virus NS1A binding protein)
- Prox1 (prospero homeobox 1)
- Ighmbp2 (immunoglobulin mu DNA binding protein 2)
- Foxp3 (forkhead box P3)
- Mgrn1 (mahogunin, ring finger 1)
- Mdfic (MyoD family inhibitor domain containing)

Set: MP_PLEURAL_EFFUSION
accumulation of excess fluid in the pleural cavity
Exact source: MP:0010334
